# monoatomic ion transport

Organism: Schizosaccharomyces pombe
Source: Gene Ontology annotations
Aspect: biological process
Evidence codes: IEA electronic annotation

The directed movement of a monoatomic ion into, out of or within a cell, or between cells, by means of some agent such as a transporter or pore. Monatomic ions (also called simple ions) are ions consisting of exactly one atom.

Genes annotated directly: involved in, IEA (5):
- cch1 (calcium channel protein Cch1)
- fio1 (Fe transporter/Cu oxidase Fio1)
- fsf1 (sideroflexin Fsf1)
- vhc1 (vacuolar membrane cation-chloride cotransporter Vhc1)
- zhf1 (ER zinc importer, CDF family, Zhf1)

Further genes annotated to more specific terms (126):
str1, vma9, ght2, zrt1, cox5, cta3, tim11, ght1, cox9, pdt1, vma4, por1, fip1, zip3, sod22, ctr4, mrs2, atp9, nhe1, cox2, SPOM_SPAC977.14C, cox4, zrg17, hmt1, mme1,
pma2, ght5, shu1, ctr6, SPOM_SPBC887.02, trk2, pkd2, atp6, SPOM_SPBC19C7.11, fex1, vma13, cox12, mfc1, osr2, SPOM_SPAC2F3.18C, cis4, atp20, vht1, cox8, SPOM_SPAC23H3.12C, ght8, yam8, SPOM_SPBC1652.02, kha1, frp2,
pmc1, vma16, sul1, SPOM_SPAC4G8.08, bor1, sst1, vma3, trp1322, SPOM_SPAC24H6.13, atp18, bsd1, meu29, cox6, SPOM_SPCC1672.11C, gdt1, frp1, pmr1, SPOM_SPCC18.02, pma1, cob1, msy2, mam301, cox1, atp1, sul2,
str2, atp2, SPOM_SPAC1B3.15C, ctr5, atp4, ght6, rip1, cyt1, str3, SPOM_SPAC3A12.06C, atp8, abc3, mnr2, ght4, vma1, atm1, ght3, vma5, gdt2, vcx1, fex2, SPOM_SPBC27B12.12C, rsn1, atp7, pcl1,
ccc2, cox3, vma8, SPOM_SPAC15A10.06, vma10, qcr10, cox7, SPOM_SPBC1703.13C, vma7, fet4, qcr7, SPOM_SPAC2G11.09, vma2, vma6, msy1, zip2, bxi1, mmt1, qcr6, nic1, cox13, mrs3, trk1, vph1, qcr2,
vma11

Identifier: GO:0006811
Parent terms: is a transport
Child terms with annotated genes: monoatomic cation transport (122); monoatomic anion transport (9); monoatomic ion transmembrane transport (125)
